GO0090170 regulation of golgi inheritance
Mus musculus, miEAA, miRWalk GO mature

microRNAs (6):
mmu-miR-324-3p mmu-miR-340-5p mmu-miR-181a-5p mmu-miR-136-5p mmu-miR-758-3p mmu-miR-15a-5p
